Organism: Macaca mulatta
Source: Gene Ontology annotations
Aspect: biological process
Evidence codes: IBA biological aspect of ancestor; IEA electronic annotation

Genes annotated directly (1):
- POLI (DNA polymerase iota): involved in, IEA; IBA

Genes annotated directly: involved in, IEA (9):
- DTL (denticleless E3 ubiquitin protein ligase homolog)
- MAD2L2 (mitotic arrest deficient 2 like 2)
- POLH (DNA polymerase eta)
- POLK (DNA polymerase kappa)
- POLN (DNA polymerase nu)
- REV1 (REV1 DNA directed polymerase)
- REV3L (REV3 like, DNA directed polymerase zeta catalytic subunit)
- VCP (valosin containing protein)
- ZBTB1 (zinc finger and BTB domain containing 1)

Genes annotated directly: involved in, IBA; IEA (4):
PCLAF PCNA PRIMPOL SPRTN

Further genes annotated to more specific terms (5):
POLE2, LOC719262, POLQ, POLDIP2, POLD2

GO term: translesion synthesis
The replication of damaged DNA by synthesis across a lesion in the template strand; a specialized DNA polymerase or replication complex inserts a defined nucleotide across from the lesion which allows DNA synthesis to continue beyond the lesion. This process can be mutagenic depending on the damaged nucleotide and the inserted nucleotide.
Identifier: GO:0019985
Synonyms: bypass DNA synthesis
Parent terms: is a DNA damage tolerance; is a DNA synthesis involved in DNA replication
Child terms with annotated genes: error-prone translesion synthesis (9); error-free translesion synthesis (3)
